# quinone reductase (NADPH) activity

Organism: Homo sapiens
Source: Gene Ontology annotations
Aspect: molecular function
Evidence codes: EXP inferred from experiment; IBA biological aspect of ancestor; IDA direct assay; IEA electronic annotation; ISS sequence or structural similarity

Catalysis of the reaction: 2 a quinone + NADPH + H+ = 2 a 1,4-benzosemiquinone + NADP+.

Genes annotated directly (5):
- CRYZ (crystallin zeta): enables, IDA PMID:17497241; IEA; IBA
- VAT1 (vesicle amine transport 1): enables, EXP PMID:33483563; IEA
- VAT1L (vesicle amine transport 1 like): enables, IEA; ISS
- TP53I3 (tumor protein p53 inducible protein 3): enables, IDA PMID:19349281; IEA; IBA
- ADH4 (alcohol dehydrogenase 4 (class II), pi polypeptide): enables, ISS; IEA

Identifier: GO:0003960
Synonyms: NADPH:quinone reductase activity
Parent terms: is a NADPH dehydrogenase activity; is a oxidoreductase activity, acting on NAD(P)H, quinone or similar compound as acceptor
